Organism: Danio rerio
Source: FishEnrichr library GO Molecular Function 2018
Set type: genes annotated to a Gene Ontology molecular function

Genes (27):
- ackr3b (atypical chemokine receptor 3b)
- xcr1a.1 (chemokine (C motif) receptor 1a, duplicate 1)
- cxcr4b (C-X-C motif chemokine receptor 4b)
- ackr4a (atypical chemokine receptor 4a)
- ccr9b (C-C motif chemokine receptor 9b)
- ccr6b (C-C motif chemokine receptor 6b)
- ackr4b (atypical chemokine receptor 4b)
- cxcr3
- ccr6a (C-C motif chemokine receptor 6a)
- ora5 (olfactory receptor class A related 5)
- LOC101887081 (atypical chemokine receptor 2)
- ccr8
- ccr12b
- ccr9a (C-C motif chemokine receptor 9a)
- cabz01093075
- cxcr4a (C-X-C motif chemokine receptor 4a)
- si:ch73-160i9
- cxcr2 (C-X-C motif chemokine receptor 2)
- ccr12a (chemokine (C-C motif) receptor 12a)
- ackr3a (atypical chemokine receptor 3a)
- cxcr5 (chemokine (C-X-C motif) receptor 5)
- rxfp3 (relaxin family peptide receptor 3)
- ccr7 (C-C motif chemokine receptor 7)
- cmklr1 (chemokine-like receptor 1)
- ccr11
- ccr10 (C-C motif chemokine receptor 10)
- xcr1b

Set: C-C chemokine binding (GO:0019957)
